Organism: Homo sapiens
Source: CellMarker 2.0
Tissue: Skin
Condition: normal

Marker genes (7):
- CDH3 (cadherin 3): experiment (PMID 32843640)
- DSC1 (desmocollin 1): experiment (PMID 32843640)
- IVL (involucrin): experiment (PMID 32843640)
- KRT14 (keratin 14): experiment (PMID 32843640)
- KRT2 (keratin 2): experiment (PMID 32843640)
- KRT5 (keratin 5): experiment (PMID 32843640)
- TGM3 (transglutaminase 3): experiment (PMID 32843640)

Cell type: Basal cell, Skin
Cell Ontology: CL:0000646
Papers: Single cell transcriptomics of human epidermis identifies basal stem cell transition states. Nature communications 2020 (PMID 32843640)
